Organism: Canis lupus familiaris
Source: Gene Ontology annotations
Aspect: biological process
Evidence codes: IEA electronic annotation

Genes annotated directly (1):
- WHRN (whirlin): involved in, IEA

Further genes annotated to more specific terms (3):
- CEND1 (cell cycle exit and neuronal differentiation 1)
- FAIM2 (Fas apoptotic inhibitory molecule 2)
- FOXP2 (forkhead box P2)

GO term: cerebellar Purkinje cell layer formation
The process that gives rise to the cerebellar Purkinje cell layer. This process pertains to the initial formation of a structure from unspecified parts. The Purkinje cell layer lies just underneath the molecular layer of the cerebellar cortex. It contains the neuronal cell bodies of the Purkinje cells that are arranged side by side in a single layer. Candelabrum interneurons are vertically oriented between the Purkinje cells. Purkinje neurons are inhibitory and provide the output of the cerebellar cortex through axons that project into the white matter. Extensive dendritic trees from the Purkinje cells extend upward in a single plane into the molecular layer where they synapse with parallel fibers of granule cells.
Identifier: GO:0021694
Parent terms: is a anatomical structure formation involved in morphogenesis; part of cerebellar Purkinje cell layer morphogenesis; part of cerebellar cortex formation
Child terms with annotated genes: cerebellar Purkinje cell differentiation (3)
